# filamentous growth: normal

Organism: Saccharomyces cerevisiae S288C
Source: Saccharomyces Genome Database phenotype annotations

Growth in a threadlike, filamentous shape.

Genes whose perturbation gives this phenotype (2):
- SKS1 (putative serine/threonine protein kinase SKS1): null, classical genetics PMID:18417610
- BCY1 (cAMP-dependent protein kinase regulatory subunit BCY1): null, classical genetics PMID:18417610
